# branched-chain amino acid catabolic process

Organism: Homo sapiens
Source: Gene Ontology annotations
Aspect: biological process
Evidence codes: IBA biological aspect of ancestor; IDA direct assay; IEA electronic annotation; IMP mutant phenotype; ISS sequence or structural similarity; NAS non-traceable author statement; TAS traceable author statement

The chemical reactions and pathways resulting in the breakdown of amino acids containing a branched carbon skeleton, comprising isoleucine, leucine and valine.

Genes annotated directly (14):
- BCKDHB (branched chain keto acid dehydrogenase E1 subunit beta): involved in, IMP PMID:2022752; IDA PMID:3593587; IBA
- SLC25A44 (solute carrier family 25 member 44): involved in, IMP PMID:31435015; IEA
- MCCC1 (methylcrotonyl-CoA carboxylase subunit 1): involved in, NAS PMID:17360195
- BCKDK (branched chain keto acid dehydrogenase kinase): involved in, TAS PMID:11839747; ISS; IEA
- ECHS1 (enoyl-CoA hydratase, short chain 1): involved in, TAS; IEA
- AUH (AU RNA binding methylglutaconyl-CoA hydratase): involved in, IEA
- ECHDC2 (enoyl-CoA hydratase domain containing 2): involved in, IEA
- BCKDHA (branched chain keto acid dehydrogenase E1 subunit alpha): involved in, IDA PMID:3593587; IDA PMID:7883996; IMP PMID:9582350; IBA; 1 more
- BCAT2 (branched chain amino acid transaminase 2): involved in, IDA PMID:8702755; IEA
- PPM1K (protein phosphatase, Mg2+/Mn2+ dependent 1K): involved in, IMP PMID:29779826
- MCCC2 (methylcrotonyl-CoA carboxylase subunit 2): involved in, NAS PMID:17360195
- DLD (dihydrolipoamide dehydrogenase): involved in, IDA PMID:3593587
- IVD (isovaleryl-CoA dehydrogenase): involved in, IDA PMID:7640268
- DBT (dihydrolipoamide branched chain transacylase E2): involved in, IDA PMID:3593587; TAS; IEA

Genes annotated directly: involved in, TAS (4):
ALDH6A1 CRAT GLYAT HIBCH

Complexes and other annotated entities (2):
- Methylcrotonyl-CoA carboxylase complex: involved in, NAS PMID:17360195
- Mitochondrial 2-oxoisovalerate dehydrogenase complex: involved in, IDA PMID:3593587

Further genes annotated to more specific terms (8):
- BCAT1 (branched chain amino acid transaminase 1)
- ACAT1 (acetyl-CoA acetyltransferase 1)
- ACAD8 (acyl-CoA dehydrogenase family member 8)
- HMGCLL1 (3-hydroxy-3-methylglutaryl-CoA lyase like 1)
- HIBADH (3-hydroxyisobutyrate dehydrogenase)
- ACADSB (acyl-CoA dehydrogenase short/branched chain)
- HMGCL (3-hydroxy-3-methylglutaryl-CoA lyase)
- HSD17B10 (hydroxysteroid 17-beta dehydrogenase 10)

Identifier: GO:0009083
Synonyms: branched chain family amino acid breakdown; branched chain family amino acid catabolic process; branched chain family amino acid catabolism; branched chain family amino acid degradation
Parent terms: is a amino acid catabolic process; is a branched-chain amino acid metabolic process; is a carboxylic acid catabolic process
Child terms with annotated genes: L-isoleucine catabolic process (8); L-leucine catabolic process (11); L-valine catabolic process (10); branched-chain alpha-keto acid decarboxylation to branched-chain acyl-CoA (4)
